Gene set: psoriatic arthritis
Species: Homo sapiens
Database: Harmonizome dataset DISEASES Text-mining Gene-Disease Association Evidence Scores
Description: A syndrome that occurs in humans with psoriasis who also experience symptoms similar to arthritis. (Human Disease Ontology, DOID_9008)
Set type: disease
Association: gene-disease associations from automated text-mining of biomedical literature
Measurement: association by text-mining

Genes (166):
TNFRSF1B TNF MRAP PHB2 TRAF3IP2 CRP FBXL19 HLA-C NDUFA5 HLA-A ERAP1 TNIP1 LCE3C LCE3B MICA RNF114 ZNF816 TNFAIP3 NAT9 IL17A LCE3D MMP3 HLA-E COG6 CD4
COMP IL1RN TIPE3 HLA-B CD79A IL1B S100A12 IL23R USP8 NHERF1 PDE4A SIGIRR PLCL2 CCHCR1 TNFRSF11B LTA SERPINA11 CD58 PTPN22 CDSN ADAD1 SLC12A8 IL22 CARD14 REL
IFNLR1 S100A9 DHODH CD68 AFF3 RARRES2 SELE KIR2DL1 BLTP1 IL6 ITGAL S100A8 MIA CRTAC1 IL17RA PPP1R11 RNF39 SLC22A4 C3 PSME4 SPPL2A RBM38 IL2 DYNLT1 NOD2
KIR3DL2 RAN IL1A MAP3K3 LHFPL6 TRAF6 SERPINB8 ZNF395 RPTOR IL2RA SAA1 UST TNFRSF1A NFKBIA LILRB2 HBA2 CXCL10 CD55 MSLNL SFTPA1 CTLA4 ITIH1 GPC4 MT4 JAK3
MMP1 CCL20 IL11RA ACAN HLA-DRB1 SLC22A5 KIR2DL2 KLK8 ELOVL6 NUP62 TLR2 MTX3 TYK2 ANGPT2 ICAM1 JCHAIN MATN3 IFIH1 ARHGEF19 LYZ RAB4A CCL21 TARS1 FLG CD80
ITGAM CXCL8 CHRNA6 KLK1 PRL TIMP1 GJB2 IFNA1 SST FN1 HLA-DRB4 CHRNB3 KLK13 SPINK5 CXCL9 IRAK1 IL23A SNRNP40 HLA-DRB5 CYREN MEFV PRTN3 CD8B CSF1R CCL2
TLR4 BGLAP SDC3 AGK NCAM1 PTTG1 RUNX1 ATG16L1 FGF1 KLK6 FOXP3 STIP1 CXCR3 NOD1 TTK VCAM1
